sphingomyelin phosphodiesterase activity
Canis lupus familiaris, Gene Ontology annotations

Catalysis of the reaction: H2O + sphingomyelin = ceramide + choline phosphate + H+.

Identifier: GO:0004767
Synonyms: sphingomyelinase activity
Parent terms: is a phosphoric diester hydrolase activity; is a sphingophospholipase activity
Child terms with annotated genes: sphingomyelin phosphodiesterase D activity (1); acid sphingomyelin phosphodiesterase activity (1); neutral sphingomyelin phosphodiesterase activity (1)
Aspect: molecular function
Evidence codes: IBA biological aspect of ancestor; IEA electronic annotation

Genes annotated directly (3):
- SMPD3 (sphingomyelin phosphodiesterase 3): enables, IEA; IBA
- ENPP7 (ectonucleotide pyrophosphatase/phosphodiesterase 7): enables, IEA; IBA
- SMPD2 (sphingomyelin phosphodiesterase 2): enables, IEA; IBA

Genes annotated directly: enables, IEA (4):
- SMPD1 (sphingomyelin phosphodiesterase 1)
- SMPDL3A (sphingomyelin phosphodiesterase acid like 3A)
- SMPD5 (sphingomyelin phosphodiesterase 5)
- SMPDL3B (sphingomyelin phosphodiesterase acid like 3B)

Further genes annotated to more specific terms (1):
SMPD4
